regulation of neuronal action potential
Danio rerio, ZFIN single-gene phenotypes, by affected structure or process

Any process that modulates the frequency, rate or extent of action potential creation, propagation or termination in a neuron. This typically occurs via modulation of the activity or expression of voltage-gated ion channels.

Identifier: GO:0098908
Parent terms: is a regulation of transmission of nerve impulse; is a regulation of action potential
Regulates: regulates neuronal action potential
Aspect: biological process

Genes whose perturbation gives this phenotype (1):
- aldh7a1 (aldehyde dehydrogenase 7 family, member A1): (disrupted) aldh7a1<zf2074/zf2074> ZDB-PUB-171021-2
